Phenotype: Cleft lip
Organism: Homo sapiens
Source: Human Phenotype Ontology gene annotations
A gap in the lip or lips.
Identifier: HP:0410030
Synonyms: Cleft of the lip
Parent terms: is a Abnormal lip morphology
Child terms with annotated genes: Cleft upper lip (169); Cleft lower lip (1)

Genes with this phenotype in their diseases (92):
- ADA2 (adenosine deaminase 2): Diamond-Blackfan anemia (ORPHA:124, occasional)
- ALX4 (ALX homeobox 4): Enlarged parietal foramina (ORPHA:60015, very rare)
- AMOTL1 (angiomotin like 1): craniofaciocardiohepatic syndrome (OMIM:621192, 5/7)
- ANKRD17 (ankyrin repeat domain 17): Chopra-Amiel-Gordon syndrome (OMIM:619504, 1/34)
- ASXL1 (ASXL transcriptional regulator 1): Bohring-Opitz syndrome (ORPHA:97297, occasional)
- BMP4 (bone morphogenetic protein 4): orofacial cleft 11 (OMIM:600625)
- BRD4 (bromodomain containing 4): Cornelia de Lange syndrome 6 (OMIM:620568, 1/1)
- C2CD3 (C2 domain containing 3 centriole elongation regulator): orofaciodigital syndrome type 14 (OMIM:615948, 1/2)
- CCDC32 (coiled-coil domain containing 32): cardiofacioneurodevelopmental syndrome (OMIM:619123, 2/2)
- CDON (cell adhesion associated, oncogene regulated): holoprosencephaly 11 (OMIM:614226)
- CEP120 (centrosomal protein 120): short-rib thoracic dysplasia 13 with or without polydactyly (OMIM:616300)
- CHD7 (chromodomain helicase DNA binding protein 7): hypogonadotropic hypogonadism 5 with or without anosmia (OMIM:612370)
- CHST14 (carbohydrate sulfotransferase 14): Musculocontractural Ehlers-Danlos syndrome (ORPHA:2953, occasional)
- COL1A1 (collagen type I alpha 1 chain): Arthrochalasia Ehlers-Danlos syndrome (ORPHA:1899, occasional)
- COL1A2 (collagen type I alpha 2 chain): Arthrochalasia Ehlers-Danlos syndrome (ORPHA:1899, occasional)
- CTNND1 (catenin delta 1): blepharocheilodontic syndrome 2 (OMIM:617681, 2/3)
- DLG5 (discs large MAGUK scaffold protein 5): Yuksel-Vogel-Bauer syndrome (OMIM:620703, 2/2)
- DSE (dermatan sulfate epimerase): Musculocontractural Ehlers-Danlos syndrome (ORPHA:2953, occasional)
- DVL3 (dishevelled segment polarity protein 3): autosomal dominant Robinow syndrome 3 (OMIM:616894, 1/4)
- EIF2S3 (eukaryotic translation initiation factor 2 subunit gamma): MEHMO syndrome (OMIM:300148)
- FBXO11 (F-box protein 11): intellectual developmental disorder with dysmorphic facies and behavioral abnormalities (OMIM:618089, 1/20)
- FGF8 (fibroblast growth factor 8): hypogonadotropic hypogonadism 6 with or without anosmia (OMIM:612702, 1/8)
- FILIP1 (filamin A interacting protein 1): neuromuscular disorder, congenital, with dysmorphic facies (OMIM:620775, 1/5)
- FLRT3 (fibronectin leucine rich transmembrane protein 3): hypogonadotropic hypogonadism 21 with or without anosmia (OMIM:615271)
- FOXF1 (forkhead box F1): alveolar capillary dysplasia with misalignment of pulmonary veins (OMIM:265380, 1/37)
- GATA1 (GATA binding protein 1): Diamond-Blackfan anemia (ORPHA:124, occasional)
- GLI2 (GLI family zinc finger 2): postaxial polydactyly-anterior pituitary anomalies-facial dysmorphism syndrome (OMIM:615849, 1/3)
- GLI3 (GLI family zinc finger 3): Pallister-Hall syndrome (ORPHA:672, occasional)
- GRHL3 (grainyhead like transcription factor 3): Bifid uvula (ORPHA:99771, occasional)
- HEATR3 (HEAT repeat containing 3): Diamond-Blackfan anemia (ORPHA:124, occasional)
- IFT57 (intraflagellar transport 57): orofaciodigital syndrome 18 (OMIM:617927)
- INTS1 (integrator complex subunit 1): neurodevelopmental disorder with cataracts, poor growth, and dysmorphic facies (OMIM:618571, 1/3)
- INTU (inturned planar cell polarity protein): short-rib thoracic dysplasia 20 with polydactyly (OMIM:617925, 2/2)
- JARID2 (jumonji and AT-rich interaction domain containing 2): developmental delay with variable intellectual disability and dysmorphic facies (OMIM:620098, 1/16)
- KATNIP (katanin interacting protein): Joubert syndrome 26 (OMIM:616784, 1/3)
- KDM6A (lysine demethylase 6A): Kabuki syndrome (ORPHA:2322, frequent)
- KMT2D (lysine methyltransferase 2D): Kabuki syndrome (ORPHA:2322, frequent)
- MASP1 (MBL associated serine protease 1): 3MC syndrome 1 (OMIM:257920, 4/6)
- MID1 (midline 1): Opitz GBBB syndrome (ORPHA:2745, frequent)
- MSX2 (msh homeobox 2): Enlarged parietal foramina (ORPHA:60015, very rare)
- MTHFR (methylenetetrahydrofolate reductase): Isolated anencephaly (ORPHA:563609, occasional)
- MYL11 (myosin light chain 11): arthrogryposis, distal, type 1C (OMIM:619110, 2/14)
- NECTIN1 (nectin cell adhesion molecule 1): cleft lip/palate-ectodermal dysplasia syndrome (OMIM:225060, 1/1)
- NSMF (NMDA receptor synaptonuclear signaling and neuronal migration factor): hypogonadotropic hypogonadism 9 with or without anosmia (OMIM:614838)
- NUP107 (nucleoporin 107): Galloway-Mowat syndrome 7 (OMIM:618348); nephrotic syndrome, type 11 (OMIM:616730)
- OCLN (occludin): pseudo-TORCH syndrome 1 (OMIM:251290, 1/5)
- PHF8 (PHD finger protein 8): intellectual developmental disorder, X-linked, syndromic, Siderius type (OMIM:300263, 6/8)
- PIGL (phosphatidylinositol glycan anchor biosynthesis class L): CHIME syndrome (OMIM:280000, 1/8)
- PLCH1 (phospholipase C eta 1): holoprosencephaly 14 (OMIM:619895, 3/4)
- POLR1A (RNA polymerase I subunit A): acrofacial dysostosis Cincinnati type (OMIM:616462, 2/17)
- PORCN (porcupine O-acyltransferase): Focal dermal hypoplasia (ORPHA:2092, occasional)
- PPP1R13L (protein phosphatase 1 regulatory subunit 13 like): arrhythmogenic cardiomyopathy with variable ectodermal abnormalities (OMIM:620519, 2/11)
- RAB34 (RAB34, member RAS oncogene family): orofaciodigital syndrome 20 (OMIM:620718, 2/5)
- RERE (arginine-glutamic acid dipeptide repeats): neurodevelopmental disorder with or without anomalies of the brain, eye, or heart (OMIM:616975, 1/10)
- RIC1 (RIC1 partner of RAB6A GEF complex): Catifa syndrome (OMIM:618761, 5/8)
- RPL11 (ribosomal protein L11): Diamond-Blackfan anemia (ORPHA:124, occasional)
- RPL15 (ribosomal protein L15): Diamond-Blackfan anemia (ORPHA:124, occasional)
- RPL18 (ribosomal protein L18): Diamond-Blackfan anemia (ORPHA:124, occasional)
- RPL26 (ribosomal protein L26): Diamond-Blackfan anemia (ORPHA:124, occasional)
- RPL27 (ribosomal protein L27): Diamond-Blackfan anemia (ORPHA:124, occasional)
- RPL31 (ribosomal protein L31): Diamond-Blackfan anemia (ORPHA:124, occasional)
- RPL35 (ribosomal protein L35): Diamond-Blackfan anemia (ORPHA:124, occasional)
- RPL35A (ribosomal protein L35a): Diamond-Blackfan anemia (ORPHA:124, occasional)
- RPL5 (ribosomal protein L5): Diamond-Blackfan anemia (ORPHA:124, occasional)
- RPL8 (ribosomal protein L8): Diamond-Blackfan anemia (ORPHA:124, occasional)
- RPL9 (ribosomal protein L9): Diamond-Blackfan anemia (ORPHA:124, occasional)
- RPS10 (ribosomal protein S10): Diamond-Blackfan anemia (ORPHA:124, occasional)
- RPS15A (ribosomal protein S15a): Diamond-Blackfan anemia (ORPHA:124, occasional)
- RPS17 (ribosomal protein S17): Diamond-Blackfan anemia (ORPHA:124, occasional)
- RPS19 (ribosomal protein S19): Diamond-Blackfan anemia (ORPHA:124, occasional)
- RPS20 (ribosomal protein S20): Diamond-Blackfan anemia (ORPHA:124, occasional)
- RPS24 (ribosomal protein S24): Diamond-Blackfan anemia (ORPHA:124, occasional)
- RPS26 (ribosomal protein S26): Diamond-Blackfan anemia (ORPHA:124, occasional)
- RPS27 (ribosomal protein S27): Diamond-Blackfan anemia (ORPHA:124, occasional)
- RPS28 (ribosomal protein S28): Diamond-Blackfan anemia (ORPHA:124, occasional)
- RPS29 (ribosomal protein S29): Diamond-Blackfan anemia (ORPHA:124, occasional)
- RPS7 (ribosomal protein S7): Diamond-Blackfan anemia (ORPHA:124, occasional)
- SHH (sonic hedgehog signaling molecule): holoprosencephaly 3 (OMIM:142945)
- SMAD4 (SMAD family member 4): Myhre syndrome (OMIM:139210, 1/8)
- SMCHD1 (structural maintenance of chromosomes flexible hinge domain containing 1): arhinia, choanal atresia, and microphthalmia (OMIM:603457, 2/40)
- SMG9 (SMG9 nonsense mediated mRNA decay factor): heart and brain malformation syndrome (OMIM:616920, 1/2)
- SNRPB (small nuclear ribonucleoprotein polypeptides B and B1): cerebrocostomandibular syndrome (OMIM:117650, 1/16)
- STAG2 (STAG2 cohesin complex component): Mullegama-Klein-Martinez syndrome (OMIM:301022)
- TBC1D32 (TBC1 domain family member 32): Alsahan-Harris syndrome (OMIM:621307, 3/3)
- TBX2 (T-box transcription factor 2): vertebral anomalies and variable endocrine and T-cell dysfunction (OMIM:618223, 1/4)
- TFE3 (transcription factor binding to IGHM enhancer 3): intellectual developmental disorder, X-linked, syndromic, with pigmentary mosaicism and coarse facies (OMIM:301066, 1/5)
- TP63 (tumor protein p63): ankyloblepharon-ectodermal defects-cleft lip/palate syndrome (OMIM:106260, 1/3); Limb-mammary syndrome (ORPHA:69085, occasional); EEC syndrome (ORPHA:1896, frequent)
- TRRAP (transformation/transcription domain associated protein): developmental delay with or without dysmorphic facies and autism (OMIM:618454, 5/24)
- TSR2 (TSR2 ribosome maturation factor): Diamond-Blackfan anemia (ORPHA:124, occasional)
- UBB (ubiquitin B): Bifid uvula (ORPHA:99771, occasional)
- VANGL2 (VANGL planar cell polarity protein 2): Isolated anencephaly (ORPHA:563609, occasional)
- WNT4 (Wnt family member 4): SERKAL syndrome (OMIM:611812, 2/3)

Genes in whose patients this phenotype was looked for and not seen (4):
- NIPBL : Cornelia de Lange syndrome 1 (OMIM:122470, 0/25)
- NAV3 (neuron navigator 3): neurodevelopmental disorder with poor or absent speech, dysmorphic facies, and behavioral abnormalities (OMIM:621182, 0/5)
- KDM6B (lysine demethylase 6B): neurodevelopmental disorder with coarse facies and mild distal skeletal abnormalities (OMIM:618505, 0/56)
- HYAL2 : Muggenthaler-Chowdhury-Chioza syndrome (OMIM:621063, 0/1)

Further genes annotated to more specific terms (143):
- CPLX1 (complexin 1)
- SF3B2 (splicing factor 3b subunit 2)
- MED16 (mediator complex subunit 16)
- WDR35 (WD repeat domain 35)
- EVC (EvC ciliary complex subunit 1)
- DHODH (dihydroorotate dehydrogenase (quinone))
- ZRSR2 (zinc finger CCCH-type, RNA binding motif and serine/arginine rich 2)
- EXOC3L2 (exocyst complex component 3 like 2)
- GREB1L (GREB1 like retinoic acid receptor coactivator)
- NSD2 (nuclear receptor binding SET domain protein 2)
- NSDHL (NAD(P) dependent 3-beta-hydroxysteroid dehydrogenase NSDHL)
- DYNC2H1 (dynein cytoplasmic 2 heavy chain 1)
- TAPT1 (transmembrane anterior posterior transformation 1)
- AMER1 (APC membrane recruitment protein 1)
- TRAPPC9 (trafficking protein particle complex subunit 9)
- SEMA3E (semaphorin 3E)
- RIPK4 (receptor interacting serine/threonine kinase 4)
- PIGN (phosphatidylinositol glycan anchor biosynthesis class N)
- SMC1A (structural maintenance of chromosomes 1A)
- NUAK2 (NUAK family kinase 2)
- FGD1 (FYVE, RhoGEF and PH domain containing 1)
- TGIF1 (TGFB induced factor homeobox 1)
- FGFRL1 (fibroblast growth factor receptor like 1)
- POLR1D (RNA polymerase I and III subunit D)
- COLEC10 (collectin subfamily member 10)
- RAB5IF (RAB5 interacting factor)
- GDF11 (growth differentiation factor 11)
- WNT3 (Wnt family member 3)
- CDH1 (cadherin 1)
- FOXH1 (forkhead box H1)
- OFD1 (OFD1 centriole and centriolar satellite protein)
- COLEC11 (collectin subfamily member 11)
- NAA10 (N-alpha-acetyltransferase 10, NatA catalytic subunit)
- DLX4 (distal-less homeobox 4)
- PHGDH (phosphoglycerate dehydrogenase)
- DYNC2I2 (dynein 2 intermediate chain 2)
- FRAS1 (Fraser extracellular matrix complex subunit 1)
- FKRP (fukutin related protein)
- DISP1 (dispatched RND transporter family member 1)
- TCOF1 (treacle ribosome biogenesis factor 1)
- BCOR (BCL6 corepressor)
- SUMO1 (small ubiquitin like modifier 1)
- MEOX1 (mesenchyme homeobox 1)
- TBX4 (T-box transcription factor 4)
- ZIC2 (Zic family zinc finger 2)
- PTBP1 (polypyrimidine tract binding protein 1)
- ALX3 (ALX homeobox 3)
- HYAL2 (hyaluronidase 2)
- EVC2 (EvC ciliary complex subunit 2)
- B3GLCT (beta 3-glucosyltransferase)
- MSX1 (msh homeobox 1)
- FREM2 (FRAS1 related extracellular matrix 2)
- GFRA1 (GDNF family receptor alpha 1)
- KAT5 (lysine acetyltransferase 5)
- SMO (smoothened, frizzled class receptor)
- KANSL1 (KAT8 regulatory NSL complex subunit 1)
- TAF11 (TATA-box binding protein associated factor 11)
- EPG5 (ectopic P-granules 5 autophagy tethering factor)
- VAX1 (ventral anterior homeobox 1)
- DYNC2LI1 (dynein cytoplasmic 2 light intermediate chain 1)
- POMT2 (protein O-mannosyltransferase 2)
- FGFR1 (fibroblast growth factor receptor 1)
- CILK1 (ciliogenesis associated kinase 1)
- IFT80 (intraflagellar transport 80)
- CYP26C1 (cytochrome P450 family 26 subfamily C member 1)
- PROKR2 (prokineticin receptor 2)
- GAS1 (growth arrest specific 1)
- YAP1 (Yes1 associated transcriptional regulator)
- WHCR (Wolf-Hirschhorn syndrome)
- CC2D2A (coiled-coil and C2 domain containing 2A)
- CTBP1 (C-terminal binding protein 1)
- FLNB (filamin B)
- PIGV (phosphatidylinositol glycan anchor biosynthesis class V)
- MED12 (mediator complex subunit 12)
- DYNC2I1 (dynein 2 intermediate chain 1)
- RAI1 (retinoic acid induced 1)
- NIPBL (NIPBL cohesin loading factor)
- WLS (Wnt ligand secretion mediator)
- PIGG (phosphatidylinositol glycan anchor biosynthesis class G (EMM blood group))
- SPOP (speckle type BTB/POZ protein)
- RPGRIP1L (RPGRIP1 like)
- TXNL4A (thioredoxin like 4A)
- FOXC2 (forkhead box C2)
- MEIS2 (Meis homeobox 2)
- POLR1B (RNA polymerase I subunit B)
- IRF6 (interferon regulatory factor 6)
- HYLS1 (HYLS1 centriolar and ciliogenesis associated)
- NELFA (negative elongation factor complex member A)
- PAX3 (paired box 3)
- RSPO2 (R-spondin 2)
- MAU2 (MAU2 sister chromatid cohesion factor)
- SIX3 (SIX homeobox 3)
- CRIPTO (cripto, EGF-CFC family member)
- PPP2R3C (protein phosphatase 2 regulatory subunit B''gamma)
- ACTB (actin beta)
- TFAP2A (transcription factor AP-2 alpha)
- FKTN (fukutin)
- CCN2 (cellular communication network factor 2)
- DDX59 (DEAD-box helicase 59)
- SMOC1 (SPARC related modular calcium binding 1)
- GPC3 (glypican 3)
- NODAL (nodal growth differentiation factor)
- GRIP1 (glutamate receptor interacting protein 1)
- POLR1C (RNA polymerase I and III subunit C)
- UGGT1 (UDP-glucose glycoprotein glucosyltransferase 1)
- JUP (junction plakoglobin)
- GJA1 (gap junction protein alpha 1)
- ITGA8 (integrin subunit alpha 8)
- TCTN2 (tectonic family member 2)
- LRRC7 (leucine rich repeat containing 7)
- DDX3X (DEAD-box helicase 3 X-linked)
- HOXD13 (homeobox D13)
- SLC29A3 (solute carrier family 29 member 3)
- GPC4 (glypican 4)
- NEK1 (NIMA related kinase 1)
- FGF20 (fibroblast growth factor 20)
- POMT1 (protein O-mannosyltransferase 1)
- FZD2 (frizzled class receptor 2)
- KIF7 (kinesin family member 7)
- LARGE1 (LARGE xylosyl- and glucuronyltransferase 1)
- TGDS (TDP-glucose 4,6-dehydratase)
- ZSWIM6 (zinc finger SWIM-type containing 6)
- PTCH1 (patched 1)
- NBN (nibrin)
- CPLANE1 (ciliogenesis and planar polarity effector complex subunit 1)
- DLL1 (delta like canonical Notch ligand 1)
- ARHGAP31 (Rho GTPase activating protein 31)
- LMX1B (LIM homeobox transcription factor 1 beta)
- CHUK (component of inhibitor of nuclear factor kappa B kinase complex)
- SPECC1L (sperm antigen with calponin homology and coiled-coil domains 1 like)
- WNT9B (Wnt family member 9B)
- STIL (STIL centriolar assembly protein)
- DHRS3 (dehydrogenase/reductase 3)
- SF3B4 (splicing factor 3b subunit 4)
- TMCO1 (transmembrane and coiled-coil domains 1)
- PIGB (phosphatidylinositol glycan anchor biosynthesis class B)
- LETM1 (leucine zipper and EF-hand containing transmembrane protein 1)
- ESCO2 (establishment of sister chromatid cohesion N-acetyltransferase 2)
- EFNB1 (ephrin B1)
- TCTN3 (tectonic family member 3)
- H4C3 (H4 clustered histone 3)
- SMPD4 (sphingomyelin phosphodiesterase 4)
- RET (ret proto-oncogene)
